Gene list: serpin
Organism: Homo sapiens
Source: Harmonizome dataset GeneRIF Biological Term Annotations
Set type: biological term
Association: gene-biological term associations from literature-supported statements describing functions of genes
Measurement: association by literature curation

Genes (31):
- EDN1 (endothelin 1)
- F10 (coagulation factor X)
- F11 (coagulation factor XI)
- F9 (coagulation factor IX)
- FURIN (furin, paired basic amino acid cleaving enzyme)
- KLK3 (kallikrein related peptidase 3)
- KLK4 (kallikrein related peptidase 4)
- KRT18 (keratin 18)
- LRP1 (LDL receptor related protein 1)
- PF4 (platelet factor 4)
- PLG (plasminogen)
- SERPINA1 (serpin family A member 1)
- SERPINA10 (serpin family A member 10)
- SERPINA7 (serpin family A member 7)
- SERPINB1 (serpin family B member 1)
- SERPINB10 (serpin family B member 10)
- SERPINB11 (serpin family B member 11)
- SERPINB13 (serpin family B member 13)
- SERPINB3 (serpin family B member 3)
- SERPINB4 (serpin family B member 4)
- SERPINB5 (serpin family B member 5)
- SERPINB7 (serpin family B member 7)
- SERPINC1 (serpin family C member 1)
- SERPINE1 (serpin family E member 1)
- SERPINF1 (serpin family F member 1)
- SERPINF2 (serpin family F member 2)
- SERPING1 (serpin family G member 1)
- SPDEF (SAM pointed domain containing ETS transcription factor)
- STAT6 (signal transducer and activator of transcription 6)
- TGFB1 (transforming growth factor beta 1)
- VTN (vitronectin)
